Organism: Homo sapiens
Source: Enrichr library Cancer Cell Line Encyclopedia
Set type: genes highly expressed in a cancer cell line relative to other lines
Resource: https://portals.broadinstitute.org/ccle/home

Genes (137):
- LHX6 (LIM homeobox 6)
- EN2 (engrailed homeobox 2)
- LOC100506125
- ARMCX4 (armadillo repeat containing X-linked 4)
- DDX28 (DEAD-box helicase 28)
- PNLIPRP2 (pancreatic lipase related protein 2 (gene/pseudogene))
- LOC151121
- KCNQ1OT1 (KCNQ1 opposite strand/antisense transcript 1)
- FGF19 (fibroblast growth factor 19)
- SFRP5 (secreted frizzled related protein 5)
- EPHB6 (EPH receptor B6)
- SLC25A53 (solute carrier family 25 member 53)
- LRIT1 (leucine rich repeat, Ig-like and transmembrane domains 1)
- PCMTD2 (protein-L-isoaspartate (D-aspartate) O-methyltransferase domain containing 2)
- IL40 (interleukin 40)
- ZNF503-AS1 (ZNF503 antisense RNA 1)
- LOC100507410
- GFRA3 (GDNF family receptor alpha 3)
- KRTAP3-3 (keratin associated protein 3-3)
- CYP17A1 (cytochrome P450 family 17 subfamily A member 1)
- FSTL4 (follistatin like 4)
- DEFA5 (defensin alpha 5)
- CLRN3 (clarin 3)
- TRBC2 (T cell receptor beta constant 2)
- ABHD1 (abhydrolase domain containing 1)
- ASPSCR1 (ASPSCR1 tether for SLC2A4, UBX domain containing)
- FZD10 (frizzled class receptor 10)
- KRT40 (keratin 40)
- GRIN2B (glutamate ionotropic receptor NMDA type subunit 2B)
- SF3B3 (splicing factor 3b subunit 3)
- LOC100288413
- GGT7 (gamma-glutamyltransferase 7)
- HDAC4 (histone deacetylase 4)
- GRIK2 (glutamate ionotropic receptor kainate type subunit 2)
- NKD1 (NKD inhibitor of Wnt signaling pathway 1)
- UTP4 (UTP4 small subunit processome component)
- PCDH19 (protocadherin 19)
- ASCL2 (achaete-scute family bHLH transcription factor 2)
- FIBCD1 (fibrinogen C domain containing 1)
- SMOC2 (SPARC related modular calcium binding 2)
- NOTUM (notum, palmitoleoyl-protein carboxylesterase)
- ADRA2C (adrenoceptor alpha 2C)
- HOXC5 (homeobox C5)
- FAM13C (family with sequence similarity 13 member C)
- ADAMTS18 (ADAM metallopeptidase with thrombospondin type 1 motif 18)
- ABHD12B (abhydrolase domain containing 12B)
- EPS8L3 (EPS8 signaling adaptor L3)
- MPHOSPH6 (M-phase phosphoprotein 6)
- SKAP1 (src kinase associated phosphoprotein 1)
- SPNS3 (SPNS lysolipid transporter 3, sphingosine-1-phosphate (putative))
- ADGRE2 (adhesion G protein-coupled receptor E2)
- KLK1 (kallikrein 1)
- ADAMTSL2 (ADAMTS like 2)
- LGR5 (leucine rich repeat containing G protein-coupled receptor 5)
- DBH-AS1 (DBH antisense RNA 1)
- LOC153469
- TRIM66 (tripartite motif containing 66)
- SP5 (Sp5 transcription factor)
- ZCCHC18 (zinc finger CCHC-type containing 18)
- SLC7A4 (solute carrier family 7 member 4)
- PHYHIPL (phytanoyl-CoA 2-hydroxylase interacting protein like)
- PSD2 (pleckstrin and Sec7 domain containing 2)
- TKFC (triokinase and FMN cyclase)
- AKR1C4 (aldo-keto reductase family 1 member C4)
- KCNT1 (potassium sodium-activated channel subfamily T member 1)
- KCNE3 (potassium voltage-gated channel subfamily E regulatory subunit 3)
- KREMEN1 (kringle containing transmembrane protein 1)
- OR10C1 (olfactory receptor family 10 subfamily C member 1)
- BMP5 (bone morphogenetic protein 5)
- CHDH (choline dehydrogenase)
- PRODH2 (proline dehydrogenase 2)
- FGD5 (FYVE, RhoGEF and PH domain containing 5)
- VAC14 (VAC14 component of PIKFYVE complex)
- LOC100507008
- LOC100505832
- STK38L (serine/threonine kinase 38 like)
- HUS1 (HUS1 checkpoint clamp component)
- LOC100505644
- COLGALT2 (collagen beta(1-O)galactosyltransferase 2)
- FGGY (FGGY carbohydrate kinase domain containing)
- CHST13 (carbohydrate sulfotransferase 13)
- PCCA (propionyl-CoA carboxylase subunit alpha)
- LGR6 (leucine rich repeat containing G protein-coupled receptor 6)
- RANBP10 (RAN binding protein 10)
- GJB1 (gap junction protein beta 1)
- WNK2 (WNK lysine deficient protein kinase 2)
- PLEKHB1 (pleckstrin homology domain containing B1)
- EEPD1 (endonuclease/exonuclease/phosphatase family domain containing 1)
- MYO15B (myosin XVB)
- F10 (coagulation factor X)
- MAGI1 (membrane associated guanylate kinase, WW and PDZ domain containing 1)
- LOC100130894
- AXIN2 (axin 2)
- FOXL2 (forkhead box L2)
- WWOX (WW domain containing oxidoreductase)
- ASPRV1 (aspartic peptidase retroviral like 1)
- LINC00460 (long independently transcribed non-coding RNA 460)
- SLC25A14 (solute carrier family 25 member 14)
- ZNF214 (zinc finger protein 214)
- DNAH12 (dynein axonemal heavy chain 12)
- NKD2 (NKD inhibitor of Wnt signaling pathway 2)
- SEC14L4 (SEC14 like lipid binding 4)
- BRD7 (bromodomain containing 7)
- LCK (LCK proto-oncogene, Src family tyrosine kinase)
- WWP2 (WW domain containing E3 ubiquitin protein ligase 2)
- ZNF775 (zinc finger protein 775)
- SEPTIN7P2 (septin 7 pseudogene 2)
- CIMIP2C (ciliary microtubule inner protein 2C)
- TLDC2 (TBC/LysM-associated domain containing 2)
- MGC16075
- CALHM3 (calcium homeostasis modulator 3)
- MYH7B (myosin heavy chain 7B)
- B3GAT1-DT (B3GAT1 divergent transcript)
- STRA6 (signaling receptor and transporter of retinol STRA6)
- CNPY1 (canopy FGF signaling regulator 1)
- ERLN (endoregulin)
- LOC100505839
- TMEM163 (transmembrane protein 163)
- LARGE2 (LARGE xylosyl- and glucuronyltransferase 2)
- GPER1 (G protein-coupled estrogen receptor 1)
- TANGO6 (transport and golgi organization 6 homolog)
- DIO3OS (DIO3 opposite strand upstream RNA)
- BEST4 (bestrophin 4)
- DIO3 (iodothyronine deiodinase 3)
- EXOSC6 (exosome component 6)
- GFOD2 (Gfo/Idh/MocA-like oxidoreductase domain containing 2)
- KRTAP1-1 (keratin associated protein 1-1)
- PRF1 (perforin 1)
- KRTAP3-2 (keratin associated protein 3-2)
- FGF3 (fibroblast growth factor 3)
- FASLG (Fas ligand)
- THAP11 (THAP domain containing 11)
- VIL1 (villin 1)
- TNFRSF18 (TNF receptor superfamily member 18)
- SCN5A (sodium voltage-gated channel alpha subunit 5)
- PROX1 (prospero homeobox 1)
- HLCS (holocarboxylase synthetase)

Gene set: SW620 LARGE INTESTINE
